Organism: Homo sapiens
Source: miEAA, GO Annotations indirect mature

microRNAs (628):
hsa-let-7a-5p, hsa-let-7b-5p, hsa-let-7c-5p, hsa-let-7d-5p, hsa-let-7e-5p, hsa-let-7f-5p, hsa-let-7g-5p, hsa-let-7i-5p, hsa-miR-1-5p, hsa-miR-101-3p, hsa-miR-106a-3p, hsa-miR-106a-5p, hsa-miR-106b-5p, hsa-miR-1207-5p, hsa-miR-122-5p, hsa-miR-1224-3p, hsa-miR-1226-5p, hsa-miR-1227-5p, hsa-miR-1237-5p, hsa-miR-124-3p, hsa-miR-1245b-3p, hsa-miR-1247-3p, hsa-miR-1249-5p, hsa-miR-1255a, hsa-miR-1255b-5p,
hsa-miR-125a-3p, hsa-miR-125b-2-3p, hsa-miR-125b-5p, hsa-miR-126-3p, hsa-miR-1260a, hsa-miR-1260b, hsa-miR-1264, hsa-miR-1269a, hsa-miR-1269b, hsa-miR-1271-3p, hsa-miR-1273h-5p, hsa-miR-1277-5p, hsa-miR-1279, hsa-miR-128-3p, hsa-miR-1281, hsa-miR-1285-3p, hsa-miR-1288-3p, hsa-miR-129-5p, hsa-miR-1292-5p, hsa-miR-1293, hsa-miR-1295a, hsa-miR-1296-3p, hsa-miR-1304-3p, hsa-miR-130a-3p, hsa-miR-130b-3p,
hsa-miR-132-3p, hsa-miR-132-5p, hsa-miR-136-5p, hsa-miR-139-3p, hsa-miR-140-3p, hsa-miR-141-5p, hsa-miR-142-3p, hsa-miR-142-5p, hsa-miR-145-3p, hsa-miR-148a-3p, hsa-miR-148b-3p, hsa-miR-149-3p, hsa-miR-150-5p, hsa-miR-152-3p, hsa-miR-1539, hsa-miR-155-5p, hsa-miR-15a-5p, hsa-miR-15b-5p, hsa-miR-16-5p, hsa-miR-17-5p, hsa-miR-181a-2-3p, hsa-miR-181a-5p, hsa-miR-181b-5p, hsa-miR-181c-5p, hsa-miR-181d-5p,
hsa-miR-1825, hsa-miR-183-5p, hsa-miR-184, hsa-miR-185-3p, hsa-miR-185-5p, hsa-miR-186-3p, hsa-miR-186-5p, hsa-miR-18a-3p, hsa-miR-1908-5p, hsa-miR-1909-3p, hsa-miR-190a-3p, hsa-miR-1911-5p, hsa-miR-192-5p, hsa-miR-193a-3p, hsa-miR-193b-3p, hsa-miR-193b-5p, hsa-miR-194-3p, hsa-miR-195-5p, hsa-miR-196a-5p, hsa-miR-1972, hsa-miR-1976, hsa-miR-199a-5p, hsa-miR-199b-5p, hsa-miR-19a-3p, hsa-miR-19a-5p,
hsa-miR-19b-1-5p, hsa-miR-19b-2-5p, hsa-miR-19b-3p, hsa-miR-202-3p, hsa-miR-203b-3p, hsa-miR-204-5p, hsa-miR-205-3p, hsa-miR-205-5p, hsa-miR-20a-5p, hsa-miR-20b-5p, hsa-miR-211-5p, hsa-miR-2113, hsa-miR-212-3p, hsa-miR-214-3p, hsa-miR-214-5p, hsa-miR-215-3p, hsa-miR-215-5p, hsa-miR-218-5p, hsa-miR-219b-5p, hsa-miR-22-3p, hsa-miR-223-3p, hsa-miR-223-5p, hsa-miR-2355-3p, hsa-miR-24-1-5p, hsa-miR-24-2-5p,
hsa-miR-25-3p, hsa-miR-26a-5p, hsa-miR-26b-5p, hsa-miR-27a-3p, hsa-miR-28-5p, hsa-miR-296-3p, hsa-miR-296-5p, hsa-miR-29a-5p, hsa-miR-29b-2-5p, hsa-miR-300, hsa-miR-301a-3p, hsa-miR-301b-3p, hsa-miR-302a-3p, hsa-miR-302b-3p, hsa-miR-302c-3p, hsa-miR-302d-3p, hsa-miR-302e, hsa-miR-3065-3p, hsa-miR-30a-3p, hsa-miR-30a-5p, hsa-miR-30b-3p, hsa-miR-30b-5p, hsa-miR-30c-1-3p, hsa-miR-30c-2-3p, hsa-miR-30c-5p,
hsa-miR-30d-5p, hsa-miR-30e-5p, hsa-miR-31-3p, hsa-miR-3122, hsa-miR-3126-5p, hsa-miR-3133, hsa-miR-3135a, hsa-miR-3135b, hsa-miR-3136-3p, hsa-miR-3139, hsa-miR-3145-3p, hsa-miR-3148, hsa-miR-3150b-3p, hsa-miR-3153, hsa-miR-3154, hsa-miR-3155a, hsa-miR-3155b, hsa-miR-3161, hsa-miR-3163, hsa-miR-3170, hsa-miR-3173-3p, hsa-miR-3179, hsa-miR-3180, hsa-miR-3180-3p, hsa-miR-3187-3p,
hsa-miR-3187-5p, hsa-miR-3189-3p, hsa-miR-3192-5p, hsa-miR-3194-5p, hsa-miR-3196, hsa-miR-3199, hsa-miR-32-5p, hsa-miR-3202, hsa-miR-320a-3p, hsa-miR-320b, hsa-miR-320c, hsa-miR-320d, hsa-miR-323a-5p, hsa-miR-329-3p, hsa-miR-329-5p, hsa-miR-330-3p, hsa-miR-335-3p, hsa-miR-335-5p, hsa-miR-338-3p, hsa-miR-33a-5p, hsa-miR-33b-5p, hsa-miR-340-5p, hsa-miR-3611, hsa-miR-3612, hsa-miR-3613-3p,
hsa-miR-3619-5p, hsa-miR-362-3p, hsa-miR-363-3p, hsa-miR-363-5p, hsa-miR-3652, hsa-miR-3654, hsa-miR-3658, hsa-miR-3661, hsa-miR-3664-3p, hsa-miR-3666, hsa-miR-367-3p, hsa-miR-3671, hsa-miR-3675-3p, hsa-miR-3679-3p, hsa-miR-3688-3p, hsa-miR-3689a-3p, hsa-miR-3689a-5p, hsa-miR-3689b-3p, hsa-miR-3689b-5p, hsa-miR-3689c, hsa-miR-3689d, hsa-miR-3689e, hsa-miR-3689f, hsa-miR-369-3p, hsa-miR-371a-5p,
hsa-miR-371b-5p, hsa-miR-372-3p, hsa-miR-372-5p, hsa-miR-373-3p, hsa-miR-373-5p, hsa-miR-374a-5p, hsa-miR-374b-5p, hsa-miR-375-3p, hsa-miR-381-3p, hsa-miR-383-3p, hsa-miR-3911, hsa-miR-3912-5p, hsa-miR-3913-3p, hsa-miR-3913-5p, hsa-miR-3920, hsa-miR-3929, hsa-miR-3934-3p, hsa-miR-3934-5p, hsa-miR-3937, hsa-miR-3941, hsa-miR-410-3p, hsa-miR-411-5p, hsa-miR-4260, hsa-miR-4264, hsa-miR-4267,
hsa-miR-4270, hsa-miR-4271, hsa-miR-4279, hsa-miR-4282, hsa-miR-4285, hsa-miR-4291, hsa-miR-4295, hsa-miR-4302, hsa-miR-4306, hsa-miR-4310, hsa-miR-4317, hsa-miR-4423-5p, hsa-miR-4428, hsa-miR-4429, hsa-miR-4430, hsa-miR-4434, hsa-miR-4435, hsa-miR-4436a, hsa-miR-4441, hsa-miR-4443, hsa-miR-4446-5p, hsa-miR-4450, hsa-miR-4457, hsa-miR-4458, hsa-miR-4471,
hsa-miR-4474-3p, hsa-miR-4474-5p, hsa-miR-4475, hsa-miR-4476, hsa-miR-4477a, hsa-miR-4478, hsa-miR-4481, hsa-miR-4483, hsa-miR-4488, hsa-miR-449b-3p, hsa-miR-4500, hsa-miR-450a-1-3p, hsa-miR-4510, hsa-miR-4515, hsa-miR-4516, hsa-miR-4517, hsa-miR-4520-3p, hsa-miR-4524a-3p, hsa-miR-4524b-3p, hsa-miR-4530, hsa-miR-4531, hsa-miR-454-3p, hsa-miR-455-3p, hsa-miR-4638-3p, hsa-miR-4639-3p,
hsa-miR-4639-5p, hsa-miR-4640-3p, hsa-miR-4642, hsa-miR-4644, hsa-miR-4646-3p, hsa-miR-4650-5p, hsa-miR-4652-3p, hsa-miR-4659a-3p, hsa-miR-4659b-3p, hsa-miR-4661-3p, hsa-miR-4662a-3p, hsa-miR-4663, hsa-miR-4668-5p, hsa-miR-4679, hsa-miR-4682, hsa-miR-4689, hsa-miR-4690-5p, hsa-miR-4691-3p, hsa-miR-4695-3p, hsa-miR-4697-3p, hsa-miR-4697-5p, hsa-miR-4699-3p, hsa-miR-4700-3p, hsa-miR-4701-5p, hsa-miR-4704-3p,
hsa-miR-4704-5p, hsa-miR-4706, hsa-miR-4711-5p, hsa-miR-4716-3p, hsa-miR-4716-5p, hsa-miR-4721, hsa-miR-4722-3p, hsa-miR-4722-5p, hsa-miR-4723-5p, hsa-miR-4725-3p, hsa-miR-4726-3p, hsa-miR-4728-5p, hsa-miR-4731-3p, hsa-miR-4731-5p, hsa-miR-4734, hsa-miR-4740-5p, hsa-miR-4743-3p, hsa-miR-4745-5p, hsa-miR-4747-5p, hsa-miR-4749-5p, hsa-miR-4755-3p, hsa-miR-4755-5p, hsa-miR-4757-5p, hsa-miR-4763-3p, hsa-miR-4772-3p,
hsa-miR-4775, hsa-miR-4778-3p, hsa-miR-4779, hsa-miR-4781-3p, hsa-miR-4781-5p, hsa-miR-4784, hsa-miR-4789-3p, hsa-miR-4789-5p, hsa-miR-4796-3p, hsa-miR-4797-5p, hsa-miR-4801, hsa-miR-484, hsa-miR-485-5p, hsa-miR-487a-5p, hsa-miR-487b-5p, hsa-miR-488-5p, hsa-miR-489-3p, hsa-miR-491-5p, hsa-miR-493-3p, hsa-miR-498-5p, hsa-miR-5000-3p, hsa-miR-5002-5p, hsa-miR-5006-3p, hsa-miR-5008-5p, hsa-miR-500a-3p,
hsa-miR-500a-5p, hsa-miR-501-5p, hsa-miR-5010-3p, hsa-miR-5011-5p, hsa-miR-504-3p, hsa-miR-505-5p, hsa-miR-506-5p, hsa-miR-5089-5p, hsa-miR-512-3p, hsa-miR-513b-3p, hsa-miR-513b-5p, hsa-miR-516a-5p, hsa-miR-5186, hsa-miR-5187-5p, hsa-miR-5189-5p, hsa-miR-5192, hsa-miR-5193, hsa-miR-5195-5p, hsa-miR-5196-5p, hsa-miR-5197-3p, hsa-miR-5197-5p, hsa-miR-519d-3p, hsa-miR-519d-5p, hsa-miR-520a-3p, hsa-miR-520b-3p,
hsa-miR-520c-3p, hsa-miR-520d-3p, hsa-miR-520e-3p, hsa-miR-520g-3p, hsa-miR-520h, hsa-miR-526b-3p, hsa-miR-532-3p, hsa-miR-541-3p, hsa-miR-542-3p, hsa-miR-548aa, hsa-miR-548ag, hsa-miR-548ai, hsa-miR-548ap-3p, hsa-miR-548as-3p, hsa-miR-548at-3p, hsa-miR-548at-5p, hsa-miR-548ay-3p, hsa-miR-548az-5p, hsa-miR-548ba, hsa-miR-548c-3p, hsa-miR-548e-5p, hsa-miR-548m, hsa-miR-548p, hsa-miR-548s, hsa-miR-548t-3p,
hsa-miR-548t-5p, hsa-miR-550a-3-5p, hsa-miR-550a-5p, hsa-miR-551b-5p, hsa-miR-5571-5p, hsa-miR-5583-3p, hsa-miR-5584-5p, hsa-miR-5586-5p, hsa-miR-5589-3p, hsa-miR-5589-5p, hsa-miR-5590-3p, hsa-miR-564, hsa-miR-5683, hsa-miR-5692b, hsa-miR-5692c, hsa-miR-5693, hsa-miR-5698, hsa-miR-570-3p, hsa-miR-570-5p, hsa-miR-5700, hsa-miR-5701, hsa-miR-5703, hsa-miR-574-5p, hsa-miR-578, hsa-miR-586,
hsa-miR-587, hsa-miR-588, hsa-miR-595, hsa-miR-598-3p, hsa-miR-599, hsa-miR-603, hsa-miR-604, hsa-miR-605-5p, hsa-miR-607, hsa-miR-6074, hsa-miR-6085, hsa-miR-612, hsa-miR-6124, hsa-miR-6127, hsa-miR-6129, hsa-miR-6130, hsa-miR-6133, hsa-miR-615-3p, hsa-miR-616-5p, hsa-miR-6165, hsa-miR-619-5p, hsa-miR-623, hsa-miR-625-5p, hsa-miR-626, hsa-miR-631,
hsa-miR-647, hsa-miR-6499-3p, hsa-miR-650, hsa-miR-6501-5p, hsa-miR-6504-3p, hsa-miR-6506-5p, hsa-miR-6509-3p, hsa-miR-6512-3p, hsa-miR-6513-5p, hsa-miR-6514-3p, hsa-miR-6515-5p, hsa-miR-654-5p, hsa-miR-658, hsa-miR-663a, hsa-miR-665, hsa-miR-671-5p, hsa-miR-6720-5p, hsa-miR-6721-5p, hsa-miR-6722-3p, hsa-miR-6724-5p, hsa-miR-6727-3p, hsa-miR-6728-5p, hsa-miR-6731-5p, hsa-miR-6733-5p, hsa-miR-6734-5p,
hsa-miR-6736-3p, hsa-miR-6739-5p, hsa-miR-6741-5p, hsa-miR-6744-3p, hsa-miR-6745, hsa-miR-6747-3p, hsa-miR-6748-5p, hsa-miR-6754-5p, hsa-miR-6755-5p, hsa-miR-6756-5p, hsa-miR-6757-5p, hsa-miR-6760-5p, hsa-miR-6762-3p, hsa-miR-6766-5p, hsa-miR-6769a-5p, hsa-miR-6769b-5p, hsa-miR-6773-3p, hsa-miR-6773-5p, hsa-miR-6777-5p, hsa-miR-6778-3p, hsa-miR-6779-5p, hsa-miR-6780a-5p, hsa-miR-6780b-5p, hsa-miR-6781-5p, hsa-miR-6783-5p,
hsa-miR-6785-5p, hsa-miR-6786-3p, hsa-miR-6787-3p, hsa-miR-6787-5p, hsa-miR-6788-5p, hsa-miR-6791-3p, hsa-miR-6794-3p, hsa-miR-6794-5p, hsa-miR-6797-5p, hsa-miR-6799-5p, hsa-miR-6804-3p, hsa-miR-6804-5p, hsa-miR-6811-3p, hsa-miR-6813-5p, hsa-miR-6816-5p, hsa-miR-6820-5p, hsa-miR-6821-5p, hsa-miR-6823-5p, hsa-miR-6825-5p, hsa-miR-6826-5p, hsa-miR-6828-5p, hsa-miR-6829-3p, hsa-miR-6829-5p, hsa-miR-6832-3p, hsa-miR-6832-5p,
hsa-miR-6834-5p, hsa-miR-6835-3p, hsa-miR-6836-3p, hsa-miR-6846-3p, hsa-miR-6847-3p, hsa-miR-6851-5p, hsa-miR-6853-5p, hsa-miR-6854-5p, hsa-miR-6855-5p, hsa-miR-6857-3p, hsa-miR-6857-5p, hsa-miR-6858-5p, hsa-miR-6860, hsa-miR-6867-5p, hsa-miR-6868-3p, hsa-miR-6870-5p, hsa-miR-6874-5p, hsa-miR-6875-3p, hsa-miR-6875-5p, hsa-miR-6876-5p, hsa-miR-6877-5p, hsa-miR-6878-3p, hsa-miR-6880-5p, hsa-miR-6882-3p, hsa-miR-6883-5p,
hsa-miR-6884-5p, hsa-miR-6888-3p, hsa-miR-6888-5p, hsa-miR-6889-5p, hsa-miR-6890-3p, hsa-miR-6890-5p, hsa-miR-6891-5p, hsa-miR-6894-5p, hsa-miR-7-5p, hsa-miR-708-5p, hsa-miR-7106-5p, hsa-miR-7111-5p, hsa-miR-7154-3p, hsa-miR-7155-3p, hsa-miR-7157-5p, hsa-miR-7158-3p, hsa-miR-7160-3p, hsa-miR-7160-5p, hsa-miR-7162-3p, hsa-miR-744-3p, hsa-miR-7515, hsa-miR-761, hsa-miR-764, hsa-miR-765, hsa-miR-766-5p,
hsa-miR-767-5p, hsa-miR-769-5p, hsa-miR-7847-3p, hsa-miR-7851-3p, hsa-miR-7856-5p, hsa-miR-7977, hsa-miR-8052, hsa-miR-8059, hsa-miR-8063, hsa-miR-8076, hsa-miR-8081, hsa-miR-8085, hsa-miR-8086, hsa-miR-8485, hsa-miR-873-5p, hsa-miR-876-3p, hsa-miR-877-3p, hsa-miR-887-5p, hsa-miR-889-3p, hsa-miR-892c-5p, hsa-miR-9-3p, hsa-miR-92a-2-5p, hsa-miR-92a-3p, hsa-miR-92b-3p, hsa-miR-92b-5p,
hsa-miR-93-5p, hsa-miR-9500, hsa-miR-98-5p

microRNA set: amino acid transmembrane transport (GO:0003333)
